Organism: Homo sapiens
Source: miEAA, GO Annotations indirect mature

microRNAs (419):
hsa-let-7a-3p, hsa-let-7b-3p, hsa-let-7b-5p, hsa-let-7e-5p, hsa-let-7f-1-3p, hsa-let-7f-2-3p, hsa-miR-1-3p, hsa-miR-100-3p, hsa-miR-103a-3p, hsa-miR-106a-5p, hsa-miR-106b-5p, hsa-miR-107, hsa-miR-1180-5p, hsa-miR-1185-1-3p, hsa-miR-1185-2-3p, hsa-miR-1224-5p, hsa-miR-1228-3p, hsa-miR-1229-5p, hsa-miR-122b-3p, hsa-miR-1238-3p, hsa-miR-124-3p, hsa-miR-1245b-3p, hsa-miR-1247-3p, hsa-miR-1252-5p, hsa-miR-1253,
hsa-miR-1255a, hsa-miR-1255b-5p, hsa-miR-125a-3p, hsa-miR-125b-1-3p, hsa-miR-1260a, hsa-miR-1260b, hsa-miR-1277-5p, hsa-miR-128-3p, hsa-miR-1281, hsa-miR-1283, hsa-miR-1284, hsa-miR-1286, hsa-miR-1301-3p, hsa-miR-1304-3p, hsa-miR-1307-3p, hsa-miR-130a-3p, hsa-miR-130b-3p, hsa-miR-132-3p, hsa-miR-1321, hsa-miR-133b, hsa-miR-134-3p, hsa-miR-135a-5p, hsa-miR-135b-5p, hsa-miR-137-3p, hsa-miR-140-5p,
hsa-miR-1468-3p, hsa-miR-146b-3p, hsa-miR-148a-3p, hsa-miR-148b-3p, hsa-miR-149-5p, hsa-miR-150-5p, hsa-miR-152-3p, hsa-miR-15a-5p, hsa-miR-15b-5p, hsa-miR-16-5p, hsa-miR-17-5p, hsa-miR-181a-2-3p, hsa-miR-181a-5p, hsa-miR-181b-5p, hsa-miR-181c-5p, hsa-miR-181d-5p, hsa-miR-183-5p, hsa-miR-185-5p, hsa-miR-187-5p, hsa-miR-188-3p, hsa-miR-1908-5p, hsa-miR-190a-3p, hsa-miR-1910-3p, hsa-miR-192-5p, hsa-miR-193b-3p,
hsa-miR-195-5p, hsa-miR-196a-3p, hsa-miR-196a-5p, hsa-miR-197-5p, hsa-miR-1972, hsa-miR-199a-3p, hsa-miR-199a-5p, hsa-miR-19a-3p, hsa-miR-19b-3p, hsa-miR-203a-3p, hsa-miR-203b-3p, hsa-miR-205-3p, hsa-miR-205-5p, hsa-miR-208a-3p, hsa-miR-208b-3p, hsa-miR-20a-5p, hsa-miR-20b-5p, hsa-miR-21-3p, hsa-miR-21-5p, hsa-miR-2115-5p, hsa-miR-2116-3p, hsa-miR-212-3p, hsa-miR-215-5p, hsa-miR-216a-3p, hsa-miR-22-3p,
hsa-miR-221-5p, hsa-miR-222-5p, hsa-miR-223-3p, hsa-miR-223-5p, hsa-miR-224-3p, hsa-miR-2276-3p, hsa-miR-2277-3p, hsa-miR-2355-3p, hsa-miR-2392, hsa-miR-23b-3p, hsa-miR-2467-5p, hsa-miR-25-3p, hsa-miR-26a-5p, hsa-miR-26b-3p, hsa-miR-26b-5p, hsa-miR-27a-3p, hsa-miR-27b-3p, hsa-miR-299-5p, hsa-miR-29a-3p, hsa-miR-29b-3p, hsa-miR-29c-3p, hsa-miR-300, hsa-miR-301a-3p, hsa-miR-301b-3p, hsa-miR-302a-5p,
hsa-miR-30a-3p, hsa-miR-30a-5p, hsa-miR-30b-5p, hsa-miR-30c-5p, hsa-miR-30d-3p, hsa-miR-30d-5p, hsa-miR-30e-3p, hsa-miR-30e-5p, hsa-miR-3121-3p, hsa-miR-3121-5p, hsa-miR-3128, hsa-miR-3132, hsa-miR-3133, hsa-miR-3141, hsa-miR-3148, hsa-miR-3150b-3p, hsa-miR-3155a, hsa-miR-3155b, hsa-miR-3156-3p, hsa-miR-3163, hsa-miR-3180-5p, hsa-miR-3183, hsa-miR-3195, hsa-miR-32-5p, hsa-miR-3202,
hsa-miR-320a-3p, hsa-miR-329-5p, hsa-miR-331-3p, hsa-miR-335-5p, hsa-miR-342-3p, hsa-miR-34a-5p, hsa-miR-34c-5p, hsa-miR-3605-5p, hsa-miR-3606-3p, hsa-miR-361-5p, hsa-miR-3613-3p, hsa-miR-3617-5p, hsa-miR-363-3p, hsa-miR-3646, hsa-miR-3650, hsa-miR-3658, hsa-miR-365a-3p, hsa-miR-365b-3p, hsa-miR-3660, hsa-miR-3662, hsa-miR-3666, hsa-miR-3667-5p, hsa-miR-367-3p, hsa-miR-3672, hsa-miR-3680-5p,
hsa-miR-3681-3p, hsa-miR-3714, hsa-miR-374a-3p, hsa-miR-377-3p, hsa-miR-378a-5p, hsa-miR-381-3p, hsa-miR-382-5p, hsa-miR-3912-5p, hsa-miR-3913-3p, hsa-miR-3915, hsa-miR-3919, hsa-miR-3942-3p, hsa-miR-3960, hsa-miR-3978, hsa-miR-409-3p, hsa-miR-410-3p, hsa-miR-424-5p, hsa-miR-4251, hsa-miR-4256, hsa-miR-4262, hsa-miR-4279, hsa-miR-4282, hsa-miR-4284, hsa-miR-4286, hsa-miR-4295,
hsa-miR-4301, hsa-miR-4302, hsa-miR-4328, hsa-miR-4329, hsa-miR-4428, hsa-miR-4436a, hsa-miR-4442, hsa-miR-4455, hsa-miR-4467, hsa-miR-4469, hsa-miR-4477a, hsa-miR-449a, hsa-miR-449b-3p, hsa-miR-449b-5p, hsa-miR-450b-5p, hsa-miR-4510, hsa-miR-452-3p, hsa-miR-4526, hsa-miR-4533, hsa-miR-4539, hsa-miR-454-3p, hsa-miR-455-5p, hsa-miR-4638-5p, hsa-miR-4639-5p, hsa-miR-4641,
hsa-miR-4645-5p, hsa-miR-4646-3p, hsa-miR-4666a-3p, hsa-miR-4668-3p, hsa-miR-4673, hsa-miR-4681, hsa-miR-4684-3p, hsa-miR-4689, hsa-miR-4691-3p, hsa-miR-4691-5p, hsa-miR-4708-3p, hsa-miR-4709-3p, hsa-miR-4709-5p, hsa-miR-4713-5p, hsa-miR-4717-5p, hsa-miR-4719, hsa-miR-4723-3p, hsa-miR-4738-5p, hsa-miR-4739, hsa-miR-4743-5p, hsa-miR-4746-5p, hsa-miR-4750-3p, hsa-miR-4753-3p, hsa-miR-4756-3p, hsa-miR-4756-5p,
hsa-miR-4762-3p, hsa-miR-4768-5p, hsa-miR-4772-3p, hsa-miR-4784, hsa-miR-4786-5p, hsa-miR-4795-5p, hsa-miR-4798-3p, hsa-miR-4803, hsa-miR-483-3p, hsa-miR-484, hsa-miR-485-3p, hsa-miR-490-3p, hsa-miR-495-3p, hsa-miR-495-5p, hsa-miR-497-5p, hsa-miR-499a-5p, hsa-miR-5000-3p, hsa-miR-5011-5p, hsa-miR-5047, hsa-miR-505-3p, hsa-miR-506-5p, hsa-miR-5094, hsa-miR-511-3p, hsa-miR-513a-3p, hsa-miR-513c-3p,
hsa-miR-514a-3p, hsa-miR-514b-3p, hsa-miR-518a-5p, hsa-miR-5197-3p, hsa-miR-519a-3p, hsa-miR-519b-3p, hsa-miR-519c-3p, hsa-miR-519d-3p, hsa-miR-520a-5p, hsa-miR-520d-5p, hsa-miR-520g-3p, hsa-miR-520h, hsa-miR-522-3p, hsa-miR-524-5p, hsa-miR-525-5p, hsa-miR-526b-3p, hsa-miR-526b-5p, hsa-miR-527, hsa-miR-532-3p, hsa-miR-539-5p, hsa-miR-548ac, hsa-miR-548aj-5p, hsa-miR-548an, hsa-miR-548as-3p, hsa-miR-548au-3p,
hsa-miR-548aw, hsa-miR-548b-3p, hsa-miR-548bb-3p, hsa-miR-548c-3p, hsa-miR-548d-3p, hsa-miR-548e-5p, hsa-miR-548f-5p, hsa-miR-548g-5p, hsa-miR-548h-3p, hsa-miR-548x-5p, hsa-miR-548z, hsa-miR-552-3p, hsa-miR-5571-5p, hsa-miR-5680, hsa-miR-5682, hsa-miR-5688, hsa-miR-5692a, hsa-miR-570-3p, hsa-miR-574-5p, hsa-miR-576-3p, hsa-miR-590-3p, hsa-miR-593-3p, hsa-miR-605-5p, hsa-miR-6072, hsa-miR-6077,
hsa-miR-6079, hsa-miR-6083, hsa-miR-6124, hsa-miR-6127, hsa-miR-6129, hsa-miR-6130, hsa-miR-6133, hsa-miR-615-3p, hsa-miR-615-5p, hsa-miR-622, hsa-miR-629-3p, hsa-miR-641, hsa-miR-648, hsa-miR-6505-3p, hsa-miR-6507-5p, hsa-miR-6509-3p, hsa-miR-6511a-5p, hsa-miR-6511b-5p, hsa-miR-6512-3p, hsa-miR-670-3p, hsa-miR-6716-5p, hsa-miR-6719-3p, hsa-miR-6720-5p, hsa-miR-6730-3p, hsa-miR-6731-5p,
hsa-miR-6741-3p, hsa-miR-6741-5p, hsa-miR-6742-3p, hsa-miR-6742-5p, hsa-miR-6746-5p, hsa-miR-6755-3p, hsa-miR-6765-3p, hsa-miR-6769b-3p, hsa-miR-6770-5p, hsa-miR-6771-3p, hsa-miR-6771-5p, hsa-miR-6776-5p, hsa-miR-6782-5p, hsa-miR-6792-3p, hsa-miR-6807-5p, hsa-miR-6809-3p, hsa-miR-6811-5p, hsa-miR-6817-3p, hsa-miR-6818-3p, hsa-miR-6833-3p, hsa-miR-6838-5p, hsa-miR-6845-3p, hsa-miR-6858-5p, hsa-miR-6864-3p, hsa-miR-6867-3p,
hsa-miR-6867-5p, hsa-miR-6868-5p, hsa-miR-6871-3p, hsa-miR-6873-3p, hsa-miR-6873-5p, hsa-miR-6880-5p, hsa-miR-6890-3p, hsa-miR-6891-3p, hsa-miR-6894-5p, hsa-miR-6895-3p, hsa-miR-7-1-3p, hsa-miR-7-2-3p, hsa-miR-7106-3p, hsa-miR-7106-5p, hsa-miR-7110-3p, hsa-miR-7111-3p, hsa-miR-7114-3p, hsa-miR-7114-5p, hsa-miR-7151-3p, hsa-miR-7156-3p, hsa-miR-744-5p, hsa-miR-766-5p, hsa-miR-7704, hsa-miR-7851-3p, hsa-miR-7856-5p,
hsa-miR-802, hsa-miR-8053, hsa-miR-8072, hsa-miR-8073, hsa-miR-8074, hsa-miR-8085, hsa-miR-8485, hsa-miR-873-3p, hsa-miR-873-5p, hsa-miR-889-5p, hsa-miR-891b, hsa-miR-892c-5p, hsa-miR-922, hsa-miR-92a-1-5p, hsa-miR-92a-2-5p, hsa-miR-92a-3p, hsa-miR-92b-3p, hsa-miR-93-5p, hsa-miR-98-3p

microRNA set: long-term memory (GO:0007616)
